Organism: Homo sapiens
Source: Harmonizome dataset ENCODE Transcription Factor Binding Site Profiles (part 1 of 3)
Set type: transcription factor binding site profile
Association: gene-transcription factor binding site profile associations by binding of transcription factor near transcription start site of gene in cell line
Measurement: transcription factor DNA-binding by ChIP-seq

Genes (7023):
RNF8 ALKBH4 FASTKD2 WDR36 ZCCHC2 ZNF341 COPE ATIC GCDH NSMCE4A POLR3B GIPC2 PPP4R1 TBC1D32 PRKDC MTTP SRRD DTNBP1 TIMM22 IWS1 PANK1 TUBB2B CFAP410 PNISR NR3C2
RBM12B-AS1 PAPOLA PDCL3 NBR2 MIR1470 SH2D4A DYRK3 ATP5MF LOC100288842 ZNF181 RYK SPAST SMPDL3A APBB3 MRPS17 PTCD2 FADD DOK1 PRR16 TAFA4 HNRNPC NEAT1 DCDC1 ZHX1-C8orf76 EXOSC9
KIF27 YARS1 AGK LOC728323 DUSP3 RNF4 GLUD1 GADD45B CUEDC1 RAP1GDS1 RAD9B ABTB2 MRPS18A ASB9 EEF1B2 ITIH2 HYKK SLC36A1 SLC33A2 TESC CDC42SE2 CROT CRIM1 JOSD1 NUS1
TMEM185A DHX29 SLC26A2 DUSP10 QSER1 NUP62CL ACTR1B YEATS4 RPL18 RRM2B SMARCAD1 KAZALD1 RUFY1 RASGEF1B ZNF598 RPL14 MEN1 LRP1 DDX10 AZIN1 KNL1 RBM4B HTR5A WHAMM FILIP1L
TTF2 USP31 UQCC6 RIOX2 CYP8B1 UCHL1 MIR141 MRPS2 CCNYL1 H3C2 COA3 GINS2 SCAF11 ITFG2 WDR24 ENTPD6 BIRC3 FNDC3A NFIL3 WNK1 LINC00273 DNAJC12 ATP5PF ZNF443 EDEM1
LOC644656 MIR3687-1 MBTD1 CEP162 MREG ARPP19 SUGT1 PRECSIT SHLD2 ATP7A CPT2 PCK2 COMMD6 S100PBP PTBP3 ELP4 CCNJ SEPTIN2 AGO2 PPP2R2A FBXO42 PSPH CSE1L EPM2A TOE1
TMEM184A ARHGEF12 KCNH8 ERBB3 ADGRA3 ATP5F1E FANCA SSH1 IFT140 ELAVL3 PCM1 BHLHA15 ANKRD50 MIIP SUGCT ZNF284 GTF3C2 ADGRD1 AEBP2 IRAK1BP1 BFAR TACO1 POLR2I RRAGB ALDH5A1
GOLGA5 FMNL3 EAPP RAVER1 KLHL12 THRB HERC4 ZDHHC4 IPO4 SDCCAG8 FNDC3B TMTC3 MED17 SETD9 POLR3A COMMD3-BMI1 POLR3H NXPH2 MEAF6 MIR30B UBR4 GPD1 ZBED4 TOB2 TRIT1
ERLIN1 NOL9 ST6GALNAC4 CMBL ZNF410 PYGB CYB561D2 NDUFS3 CIPC YARS2 FIRRM DHDDS SAT1 TPD52 WWC3 PDPR TIMM8A PPCS WDR75 SLC2A4 PSTK UTP25 EEF2K SNORD104 MRPL35
KANK4 ZNF37A AP5M1 MRPL1 NACC2 G2E3 CNTD1 KLHL32 LCORL MIR4470 MTERF2 ARL16 PNRC1 POPDC1 MIMS1 ASPM ARID3A REREP3 SCNN1A SKIC8 DDX50 MEF2A CES4A TDP1 DDHD1
KIF20B RTN4 SLC35A4 NISCH NOP56 KLHDC3 RCCD1 MIR629 USH1G PRKAA2 EIF2B1 TLE6 HK2 ACY1 CNNM1 MOAP1 THAP6 WBP4 BAZ1B TRAM1L1 SMC1B MFSD12 IPPK SPTY2D1 UCHL5
PPOX POLD1 NDUFS1 MIR3648-1 GRHL1 MGC72080 DENND5B RCC2 BCL7B PSME3 SPIN3 CDKN1A NUDC RPL24 METTL5 FCHO2 AP3S2 H2AZ2 ANAPC16 KRTAP10-4 KLF5 MCEE ANTKMT ZNRF1 LRTM2
WDR11 PAFAH1B3 PGPEP1 IRGM SLCO2A1 TK1 CKLF-CMTM1 PLLP RBBP7 ANKRD20A5P ZDHHC9 ZNF26 HP1BP3 C3orf70 HSPA4 SCN5A DNAJC22 MAX CFAP298 COX5A HNRNPA2B1 ZNF324B UTP3 GAB2 SUPT16H
RPTOR RSAD1 PRDX6 HCG11 CREG1 GMEB2 PEMT NOLC1 PRPF19 SNORD110 DDAH1 NECAP1 PMM2 ZNF134 ATXN2 NUP160 MAT2A PALB2 KBTBD6 NCBP2 SCO2 PDCD2 FBLN7 SEC14L1 ZGRF1
MIR17HG MAP3K1 ACBD5 RAD23A FBXW8 RASIP1 ZBTB33 RNF169 GDF9 HSPE1-MOB4 ZNF16 NRF1 DOK6 TCAF1 CHST7 PDK1 RLIM PCBP1-AS1 COA5 NR0B2 CD320 XRCC4 C19orf73 MIR762 LENG1
MIR4536-1 ATG5 FBXW5 MYNN ANAPC15 LNPK PDX1 LACC1 VPS53 BCAS3 PTBP1 DDX60L GYG2 EVC INSR CDK1 HGFAC U2SURP APP AHCYL2 ZMYM3 FASN ANLN UNK TRAPPC4
STX3 RAB11A MCL1 ACAA1 STOML2 TRAF5 CAMKK2 SEC22B MRPS16 SMAD5 STAP2 RTN4IP1 UBE2O CCSAP RAPGEF3 CCDC40 TACC1 ASGR1 TACC3 DNAJB1 RPL35A CEP170 CWC27 ZNF542P IFNLR1
EMC4 SH3PXD2A CHRAC1 MALAT1 B4GALT4 CLK2 COMMD2 ZNF425 TADA2B DDX21 DIS3L F7 STX16 KIAA1549 EIF4E2 SDHAF1 ACADSB ZNF710 MTG1 ABCE1 FNIP2 D2HGDH TP53 DYNLT2B RPL6
ZNF517 INO80C ABCA15P ADAT3 PTRH2 MUTYH LINC00574 MPHOSPH6 IKZF5 ANKRD13A IRF2BPL FBL TIMM13 PDS5A FGFRL1 SERF2 MTMR1 LOC100287036 DCTN4 TMEM64 PTPRK OAF CITED2 SNORD27 SEL1L
RTF2 RRP12 LOC100506207 MIR130B SPRED1 SMAP1 NDC1 GEMIN8P4 CIMIP6 DNAJC25-GNG10 ASNS DDX18 ZNF621 CFAP210 POGLUT3 SLC60A2 CDCA8 ATP1B3 HNRNPUL1 ERCC5 PTDSS2 B3GAT2 NPRL2 PKN3 PPME1
INPP5K MYRIP NUMA1 FAM47E PPID KRI1 WDR6 HNRNPA0 TMEM82 NAA15 FAM53A DRC4 RAB11FIP1 CISD1 BCL7A USE1 RNF113A NTRK1 FMR1 LOC153684 LNP1 ISCA1 LIPT2 PPM1N ERCC8
SCARNA17 AHCY ATP6V1A SESN1 TIGD5 SLC19A2 ANAPC1 SNRK DOCK8 EFNB2 RNF115 SNHG7 GALNT11 ARX PIK3C3 NDUFA13 STAG3 MAFF DMAP1 SAYSD1 ANGPTL2 MRPS14 RPL23A GGA2 WDR26
SP3 SASS6 OPLAH PLPPR1 ENPP3 TEX22 SLC2A2 SORBS1 SETD5 SETD4 NAMPT ATF7 UGGT1 RBM26-AS1 RPL22L1 SOCS7 MKRN3 COG4 ATP6V1C1 AOX1 ATOSB KLHL23 TTC33 ZSCAN21 PPFIA3
OTX1 CFAP68 FADS1 ATOX1 RBSN ZNF84 GRN CDK4 ABHD14B FAIM CENPH EFNA2 RPL36 DCHS2 SNRPA B4GALT1 ULK3 SNORD26 MRPL53 PKN2 ACTR5 TDRP MAP2K7 HIRIP3 ZNF783
GEMIN4 LOC100505715 LOC100506804 LOC100288181 ACVR2A EFCAB7 UBE2J1 AZI2 TTC3 GCHFR MAL2 NDFIP2 ZFYVE9 MDC1 RNH1 NUP155 CRYBB2P1 IRAK4 ZNF397 MTARC2 DIABLO AASDH ADRM1 APMAP MXRA7
FAM171A2 LOC728175 FN3KRP LEMD3 PIMREG DIP2C MSTO1 TMA16 HNRNPUL2 STAT6 VPS45 TSLIG3C TASOR2 TMEM123 SNAI3 UBE2D2 SNRPA1 AASS GNB2 EFCAB13 ACTA2 PPP6R1 RMDN3 NUCKS1 ZFYVE21
RPL7L1 BEST4 IL17B ACOT7 PDIK1L SLC17A9 SNRPB2 ZNF367 ZNF395 MIER2 NIPA2 GRB7 KYNU MDH1 YY1 SLAIN1 PANX1 SDHAF2 OPA3 EXO5 BOLA3 CCNE2 RPL35 FBXL21P ZFAND5
PARVA SNORD43 MIR4756 ST6GAL1 CD302 NIPAL3 CLP1 PRR7 CTBP1-DT CFAP119 UTP14C PSMA1 MIR600 FAM76A GPN1 CABP1 FANCM RFT1 UNC45A SCRN3 EBNA1BP2 PI3 SNHG10 HIRA NIPSNAP1
LINC02878 PRKAB1 GPR137C MIR1250 SFPQ SLC7A7 ZNF180 SMYD5 SMAD3 MICOS10 E2F7 DIPK1A TEX19 HSPH1 CRACR2B AEN MIR1204 RPL37A KPNA3 BTN3A2 RHPN1 FLJ42351 NAGK ATP1A1 SOX12
MAZ VMA22 MIR636 KIAA1958 C2CD2 SOX4 ZFAND2B CTSO WASL RFC5 TERF2 NDUFA10 DRAM1 BRD10 ARL6IP6 FARP1 ATP2A2 TATDN2 LRIG1 CLTB HEMK2 CLTC POGK DVL2 SZRD1
TMED7-TICAM2 TOB2P1 PKP4 TMEM120A RNGTT SLC39A10 STRAP ZNF473 CERK LOC646903 RCOR2 TOB1 GSPT1 CLUH LRRC3 SCAMP1 AMBP MRPS31 ZMAT3 MZT1 IKZF3 KTN1-AS1 SIRT5 FIGNL1 JUN
H4C3 WDR89 KYAT1 PLIN4 BCR HEXIM1 DCAF12 BOD1L1 VPS33B FBXW9 PSMG4 SH3GL1 CEP44 MIR4683 H4C2 TBL1Y RIC8B MED30 SPCS1 KLF15 C8orf33 TFIP11 UBE2G1 OSR2 WDR48
PGBD4 MICALL1 HELLS HR GEMIN7 WDR90 ANKRD13C-DT TNKS2 ABHD14A-ACY1 HCFC1 NIT2 LRWD1 MIR3190 CMTM4 XKR9 LNPEP EZR CFAP97 HCCAT5 NUSAP1 DLX6 FAM169A RAB27A MTHFD2L SYNM
PRDM15 CPSF4 EMX1 SNORA50C GABPA MAP4K5 AGAP1 TNFRSF14 PKLR ZFX MRPS11 ADAM9 ABHD12 SLX9 YBX1 KIAA1143 SMCR8 SDF2L1 TM2D1 PPM1G H2AC15 TFPT TCF25 CIBAR1 GON4L
RFX5 HNRNPUL2-BSCL2 PPP1R3B TRAFD1 SNORD59A MRFAP1L1 NES BAIAP2L1 TRMT13 VSNL1 ARL14EP ODC1 INKA2 TAF12 COG8 CYREN GNL3 RPL7A ANKRD16 SLC25A33 PARP12 POGLUT2 MMP15 STMN3 THAP5
TENT5B RAB35 TRIR TRMO USP10 CDK6 RBPJ PNPLA8 ADPGK VPS9D1 ROBO3 UFSP1 TBCA SPIRE1 USP13 HMGXB4 RBMXL1 MCM4 CPB2 CDC42EP1 ZHX2 APLP2 OSTM1 B3GALT6 KLF7
STRN MIPOL1 IKBKG POLR3E THAP8 TCEANC POLG TBC1D23 ISG20 CCDC38 DCBLD1 ATP1A1-AS1 PRKCA ANGEL1 FXYD1 IGF2R AGPS C5orf63 DNAJA1 MCUR1 ENPP1 LRRC10B SP140L NEK11 PHOSPHO2
GOLIM4 SDAD1 CFAP43 SMG7-AS1 RAB6A FANCL MRPL4 FNIP1 LOC283922 CKAP4 BCL2L11 IRAK2 AGPAT3 ZNHIT3 CDH1 MIR3652 LOC100287944 RECQL HIBCH CXADR DHX35 TMEM18 ABHD17B KMT2E ZNF90
DHX37 COMTD1 LUZP1 SRSF8 KATNA1 BCKDHA SLC39A14 MECR WDR5 NAA25 SYP SCRIB VRK2 DKC1 XIAP ATXN3 MAP3K20 CREBRF TBP STAU2 TNNC1 ADCY10 WDR45 ZBTB4 PAK1IP1
DNPH1 NOA1 OBI1 MIEF2 PITX1 TGFBI PGCKA1 LONRF3 TBL3 FKBP11 SSR4 TOPORS SRSF1 LSS MTARC1 BRD8 LIG4 TTC5 SYNCRIP H4C16 CCDC9 HEXA-AS1 TLE3 PRRG2 BABAM2
PLAGL2 CSNK1A1 UCP2 PEX13 LIG3 FRMD8 DDX47 EML4 GEMIN8 MAPK1 EPHX4 DEPDC5 MAPRE1 VAV2 APEX1 NUP35 PIGH MICOS10-NBL1 NUP37 MEIS1 SNORD2 CCNL2 TMEM114 CHD9 BTG1
TMEM167B NPAS4 ZNF837 UBA1 MIR3622B SEPHS1 LRRC25 INAVA RBM43 APPBP2 C6orf120 MZT2B CDK17 RPL3 MIR33B AP3M2 SPATA24 SSR1 C19orf48P RALBP1 TM7SF3 GTPBP4 ZBTB2 SNORA64 PKP2
SNRPD1 RAB11FIP5 TMEM117 PRKAG1 EXOG MTMR9LP ZNF354B TBX6 ZBTB7B GYG1 SREK1IP1 METAP2 RPL17 MIR19A ZNF565 B3GNT2 PLEKHG3 HMGA2 KLHL17 APOC1 ZNF252P ZNF800 PDSS1 DCAF11 C8G
THNSL1 NEK3 KTI12 CNKSR3 ZNF700 SYDE2 CD68 RNF151 PLIN3 PHPT1 DPH5 MRRF BICD1 MCRIP1 TM4SF5 CMSS1 PSMC4 POGLUT1 TMEM186 PPP2R5E RFC3 MC1R TRMT10C EIF3K MCAT
ADCK5 ARL4A ZNF79 EPB41 MAP4K3 VPS13A PGP C4orf46 ACSM3 LRIG3 SNRPD3 ZBTB42 POP1 CHTF8 TXNIP SPN HPS3 CHCHD2 ZNF551 WDR12 LUC7L CCDC148 PWP2 ICMT UCK2
FUNDC2 YTHDF1 TMCC1 PHF20 HSD11B2 VCF2 FNBP4 BRIP1 INPP1 MIR611 TSR2 CYB5A NT5C2 MIR212 NEK2 BAG2 ZBTB8A GAR1 SIPA1L3 ERP29 MGAT1 HAUS4 NOL10 ZNF581 SMC2
SLC35C1 WDR18 NME3 POFUT4 NDRG1 CCNT2 CD63 C9orf72 TRMT6 CDC45 STK25 RPLP0 UQCRQ TET2 DDX55 AP4M1 BMS1P4 BOD1 FAHD2A MPPE1 NUBP1 TDP2 NDUFAF1 HGS SNF8
KHSRP BBS10 KIF2C SLC7A11 CLASP1 KIF6 TRIM71 STAG2 FRAT2 MTRES1 PUF60 YME1L1 CALU OIP5-AS1 PCBD1 MANEAL TMEM170B TMEM147 SMPD4 INHBE CCDC7 FAABTP DCUN1D4 CPS1 ANKRD46
ATP6V1G1 DNAJC10 SCML1 SH3BGRL3 PMVK MELTF ZNF81 LRFN5 NCAPD2 UNC5CL SNX5 MCM6 PGRMC2 MED15 ETV6 ANKRD36B SLC35H1 ASF1A GNPDA2 HNRNPA1L2 NSD3 KLHL9 TLNRD1 GDI2 ZNF326
FYTTD1 SMPD2 MIR3917 MED19 ARHGEF26-AS1 ADCK1 SNORD101 CDC7 DYNC2I2 LIAS RPL10 GPHN ELL MIR22 SLC1A5 HSPA8 LRPPRC TIAL1 GJD3 MRPL48 BDP1 TAF1C MNX1 BIRC5 PRXL2C
USP9X SERPINB1 ATG10 CEP43 CCDC66 NKX3-2 C10orf88 H2BC12 MAP4 TBC1D24 LIPA DYNLRB2 BKGD AKR1A1 JAK2 BOK FANCD2 METTL17 ST13 UROS NTN3 POMT1 ALG3 LRFN3 ZNF268
TBC1D2 TMEM120B VASH2 PHYH YEATS2 C3orf52 ANKRD13C SGK2 TPRA1 H2BC3 THOP1 DDX41 DDX42 DEF8 BCL7C VPS26B ZFPM1 MRPL38 ERGIC1 STKLD1 PSMD14 PNPO GLRX2 BCAS2 CDK5R1
WTIP SLC38A12 H2AC17 CRELD1 MYEF2 TARS1 SLC12A9 DICER1 GPX1 CHCHD3 TBCEL SCARNA2 C19orf25 ADGRL2 SURF6 MAPK13 ACBD6 LY6S-AS1 UFM1 CENPE STN1 TLE5 SCRN1 LOC100507250 HNRNPLL
MSH2 UCKL1 DRC10 SCARB2 OSGIN1 PCNX4 ERBIN TBCD TMEM14C MIR4429 EIF4EBP1 MAPKAPK5-AS1 CHMP1B CYBC1 CFAP52 EYA3 SYNJ2BP E2F6 BIRC6 NOL8 ZNF507 RAB3C SURF4 P3H4 ADH5
NOPCHAP1 CCDC180 SMIM20 MCM5 GTF2IRD1 SLC9B2 WASHC4 METTL4 FDX2 ZNF266 SNORD12B CNOT8 WARS2 KIAA0586 ACAD10 LOC100506713 GUCD1 MASTL MAGEH1 RAD51L3-RFFL PLAA TRIM36 GPRC5B TM9SF4 SLC35B3
SRBD1 ZDHHC3 RO60 SNORD55 EIF4A1 AIP RNASE8 JMY PARD3 PAIP1 LPXN TP53INP1 COPS5 CDCA7 QRSL1 PRKAR1A ACE2 NT5M SNRNP200 SLC20A1 CKS2 SRSF9 RETREG2 TMSB4Y TARS3
CEP135 H4C8 TCOF1 THEM6 TMEM167A FOXJ2 LAD1 SLC6A6 HACL1 RCOR3 SCFD2 WDR25 STT3B CTC1 AP4B1 NUDT5 SIK3 KDM5B USP53 PNO1 ESCO2 COG2 ABHD5 UTP4 NFYB
PAM16 ZNF614 NSD2 ING4 ZNF114 TRIAP1 SFN SNORD61 PRR35 FANCE NCAPG2 ABCB8 TAF8 CHKB-CPT1B YIPF4 CBX1 PPIL1 ZNF691 DDX27 CDNF PUS7L FOSL2 LRP3 FBXL17 MTF1
CIBAR1-DT STYXL1 B3GALNT2 PSMA5 MAFG-AS1 MAN2C1 NRAS DNAJC2 AARS2 PPRC1 CC2D2B ATF6 CPE CASP9 FNBP1 CCT5 C17orf100 PEX12 ZNF546 NUDT19 AK2 EXTL2 FNDC8 NT5DC3 GCLC
FOXN2 HMX2 SPIN4 NHP2 TRAPPC12 SNORD45C HARS1 FUT2BP GCC1 TMEM129 ARHGAP18 SLC67A2 SLC35D1 PHACTR4 NOC3L MLLT6 RBM12B ARFGEF2 CIAO3 CALM1 NUFIP1 PCDH9 SNORD74 B4GALT3 POFUT3
RFXAP MOGAT1 SOCS4 MAPKAPK5 USP43 ALKBH1 SERINC4 CERS6 COX7A2L MCTS2 SMDT1 SPRY1 LOC100630918 ZNF740 GPC6 NEIL3 DNAAF10 FIP1L1 WASF3 SLF2 ERAP1 CPAP SLC25A45 DENND1A MRPS26
LRSAM1 ATG16L1 IL4I1 LOC285484 CDT1 RIBC2 MRPL18 TNFRSF21 NFATC3 SLC25A40 MYBL2 TMX4 G3BP2 H1-3 RFWD3 TMEM128 DDX39B FERMT1 RRN3P3 LAMC1 PER3 HCG18 YTHDF2 FAM24B-CUZD1 CTSD
BTBD1 ZKSCAN2 LIMD1 CCNP COPS3 MDM4 POMK TOMM70 SFI1 MAN1A2 MR1 ZNF616 TBX4 SLC16A1 FBXO25 ADAM22 DNAAF2 ANKS1A HNF1A HSD17B2 SRSF10 PAFAH1B2 TYMP IGFLR1 IGFBPL1
SLC8B1 FCHSD2 RCC1 PMS2 RNF130 PRDX4 TBCB CNNM3 SLC25A32 TANGO6 NDUFC1 ATG9A TXLNA CHMP3 USP27X KAAG1 RANBP3 MAP2K3 XPO5 MEA1 GK5 H3-3A CTXN1 ZBTB7A ZNF300
SAPCD2 NCAPD3 TCP11L1 MT2A MDH2 TMEM143 SLC35D2 EIF2B2 TTLL11 G3BP1 UTS2B SYNJ2BP-COX16 TMEM69 LARS1 TRIM44 ASPSCR1 SNHG3 BHMT2 BORCS6 MAK16 SLC66A2 WDR82 ATP6V0E1 RPS11 ECE2
CPED1 CUTC TBL1X ACTN3 WWC2 BMP2K RHOQ RPS19BP1 SRA1 CDC37L1 NPAT ABCA17P NARS2 ANGPTL8 FRAT1 MRPS10 WIPI2 H2BC11 PTPDC1 MPRIP NUDCD1 YTHDC1 FDXACB1 PEX10 SLC25A17
LCTL NCOR1 EFTUD2 TERF2IP OSCP1 SPCS2 OIP5 SNORD58B TRMT2A TBC1D15 FUOM PYGO1 PGGT1B TMED5 AKAP1 TBC1D8 SPRYD3 EMSY FAM111B C11orf68 GCLM KLHL38 FAM222A TIMM21 PUSL1
ARL3 NAB2 DCAF13 MIR4453HG ERMP1 CAMSAP1 STOML1 SNAPC4 LOC100505549 PHF10 ZNF296 DHRS13 CYP4V2 DYNLT2 NCOA5 ATP5MK SGSM1 RASA2 MIR3148 H1-2 TTC13 EPCIP-AS1 PLBD2 ZCCHC17 MIR3153
COQ6 GMEB1 CENPP ENO3 ESRRA PPIG FRA10AC1 SRD5A1 OLA1 BCLAF1 CEPT1 CSNK1G3 ENDOD1 ID1 MYL12A MIR4707 CHTOP TRMT61A BOP1 ECHDC2 FAM227B CCDC15 SPAG1 CYP7B1 PPAN
EPCAM HUS1 ZCCHC18 AVL9 MIR663A KMT2A BIRC7 ELAC2 RNU11 ZNF10 EXOSC4 EMBP1 KLF11 RBM18 SLC25A30 PABIR1 EPOP CXCL17 RAMP2 GCFC2 GLT8D1 KPNA6 RAD51 ZNF248 C9orf50
HEG1 WDHD1 MAOB TOP1MT SMYD2 SLC22A4 DPY19L3 HNMT PDE12 MESP1 GINS1 ITPRID2 SRM CAMLG BLOC1S6 LINS1 TRMT61B CIB1 TPK1 HHEX SFSWAP REPS1 HDAC2 POFUT1 NOL6
MIR554 PARP1 GPBP1L1 STAT2 VTRNA2-1 MRPL3 KIF25 FOXJ3 MTMR9 GRSF1 ITPRIPL1 ADIPOR2 CTDP1 ANKRD40 IL13RA1 RNF145 PGM2 PPP2R5B PRPF31 TTC14 GABARAP TM2D2 TMA7 NDUFAF6 PFDN5
TMEM205 ATR SKIDA1 ESYT3 TOP2A ARSF SPR BRD9 HSPA5 PRPF40A HIPK3 C9orf163 MIR4466 SSUH2 TXNRD3 RPS4X ZNF639 SHLD1 MIR7-3HG LRIF1 HEATR1 WDR81 NPAS2 EIF1AD DNLZ
NUCLEOLIN SRFBP1 TADA1 CBX5 ANAPC7 SLC25A4 RASD2 MED14 ANKAR CRCP STX7 SNORD48 IRF2BP2 GTF2H3 MAP7D2 LUC7L3 MIR2110 STRADA SGTB IREB2 RPL38 ZNF839 TEN1 METTL21A ARHGEF17
NGRN CISH CLIC4 PC CCDC97 NUP42 AK4 SRPK2 ATP6V1B2 ZZZ3 TLCD1 CUL1 HSPA9 ZCWPW1 CUL9 LRRC8B FRMD5 STAT5B ERICH1 DNAJC30 MIR193A RAP2C LRRC49 ZNF503-AS2 MYO9B
SLC25A24 LVRN EXOSC7 APOL1 CTNNA2 ZNF23 MCCC1 LOC100288846 KPNA5 KIF23 TM2D3 SNORD95 ZNF480 TAF5 FOXN3 HMMR SMIM15 TMEM45A AURKA ALPK3 SNORD75 HIPK1 USP15 TGFBR2 PDE6D
NTHL1 EWSR1 MTERF3 TOMM5 MRPL15 TRIP4 DAZAP1 CCDC61 ZIC5 TRIM41 SIK2 OTUD3 TUBGCP4 GALNT2 NDUFV3 ASIC1 CIRBP DNAJC6 TRA2B NBPF15 EIF4B NSMCE3 DET1 ZNF606 DYRK2
LAMP3 ELL3 ACOX3 GET3 C14orf93 BET1 SIL1 ZCCHC14 OXLD1 ANKRD31 LSM14B SPRING1 TOMM6 ZNF283 KIF16B JRKL ZC3H4 F5 MATCAP2 C3 ACOT13 ZNF567 ZFAND1 CCPG1 SOWAHC
LRRC8D STAT3 PLD6 AK7 RIF1 MANSC1 ACAT2 UBE2Q2P1 XPO4 GAS5 TMED3 LOC100287042 LINC00467 ZBTB40 RFC4 PTPRS RPS25 TALDO1 TEDC2 ATG2A MRPL17 KPNA1 TMEM242 DBNL SPATA2L
ANXA9 CENPS-CORT RBM4 NSA2 EXOSC6 STXBP6 LMCD1 HNRNPF CHST3 MIR4521 ARHGEF28 UBA52 RUBCN ATL2 RDH14 DLD TMEM42 SYPL1 CAPS2 C1orf53 SLCO4A1 CILK1 PI4KA CUL4A ATM
LOC100130987 RDX BOK-AS1 STEEP1 ZBTB11 STX17 USP46 PER1 GNS LOC399815 HEXIM2 MPDU1 LPP-AS2 BCCIP PAICS UBR5 PLPP1 HJURP MOCOS DHRS12 C1GALT1C1 ATG3 VAT1 NUP205 OSGEPL1
PATZ1 IFT88 CLN8 PSMB3 BCKDHB TAF1B SNX9 TMEM181 MFAP3L RP9 CNIH4 EMC2 CDKL1 RPL9 MARVELD2 DIMT1 UBAP2L ANAPC10 TOGARAM1 STMN1 NDUFA11 RBM6 HADHB ERAL1 TUG1
ZNRF3 DLK1 MIR1292 FGD4 IQCB1 SNRNP48 TDRKH TRIM23 GPBP1 SNHG29 WNT2B ZNF292 SLC25A1 SMARCC1 FAHD1 TSHZ1 PCMT1 USP14 VRK3 CEP95 PEBP1 EEA1 PXYLP1 SNORA80B COX16
CENPK OPN3 MTMR10 SKAP2 SCAMP3 HSPA4L GANC CRPPA TOMM40 ARHGAP45 FUBP1 CPLX2 IGF2BP3 NPL TMEM267 NDUFB9 MBLAC2 PRKCSH VCPKMT PRKCZ C5orf34 SNX30 CENPS ARL2 ATRIP
ISY1-RAB43 HPN LYPLAL1 RNF213 PACRGL RPH3AL FHIP1A DNAJC11 ZWILCH CCDC169 COQ10B CHCHD4 ARID1A KATNB1 FANK1 ALDH3A2 ORC2 RPL36A DCAF4 GRK6 GIT1 DLX1 TESK2 CPD PARL
AP3M1 ARPIN SNORD12 AURKAIP1 ZSCAN2 SRSF5 ESD DNAJB2 ZNF25 LINC00114 MBD6 KLF16 MUC1 CDC26 BLM PNPLA4 DGKK WDR74 GLRX CSAD TIPARP-AS1 RUSF1 MRPS28 EDRF1 TMEM106C
GRAMD1A BAZ1A DPP3 RASSF3 FICD F11R TIMM10 TRAF4 ST7L ZNF37BP PRDX1 IQGAP3 ANKRD18A IGF2BP2 GDNF NEK8 SLC37A4 ZCCHC8 LMBR1 PRMT2 SP5 PEX39 CYC1 NPHP4 TBC1D7
GTSE1 DDX49 RBP4 MCM2 STK10 POLR2D RPN2 UTP20 DGUOK RPAP1 CENPF FASTKD1 BUD31 MPG KLHL15 EIF2S1 MB21D2 SNORD52 CNOT6 ZNF497 CDV3 TSC22D1 GMCL1 TAMM41 ALKBH5
NMD3 MCUB IL6ST DIAPH3 DECR1 PTMS ZYG11A TGFBRAP1 SMIM19 TLCD5 BCAT1 MIR3154 JADE2 INTS3 WNK2 MLH3 ALG8 C19orf53 ETV4 EMC7 PLD1 ASCC1 BRCA1 RBPMS TRIM16
ELOVL1 HDAC1 SLC38A5 ARMC1 FAM201A KLLN BMAL2 CBX3P2 CSPP1 TCP11L2 RNASEK-C17orf49 CAPZA1 DDN MIR3655 DCAF10 ZNF7 ESYT2 MDM2 PTP4A1 ZNF554 MIF ABCC3 MPST SEC31A ELMOD2
SCRT1 RFX7 BTBD7 AADAT ACE LETM1 DCTPP1 NECAP2 SLC26A10P MAPK3 SLC44A1 TRNAU1AP IFT46 TMEM216 NEMP2 GAS2L3 B4GALT7 CAGE1 EAF2 FCSK TRAIP HPCAL1 GFM1 PRRC1 AIMP2
IFT74 TYSND1 GPHA2 PLEKHG4 DGAT1 CNST MLLT1 CLN6 SELENOK ZNF483 H3P6 GNPAT MRPL43 BSN SELENOO NLN LSM4 ZSCAN29 STEAP1B PRDM4 UPF2 OXCT1 TRAF7 POC1A TRPM7
BAHD1 PRPF8 CDC123 RPL32 PTPMT1 MMS22L RNMT LTV1 KIAA1328 MIR4426 ZNF721 REPIN1 DTX3L ALDOC ECH1 PDHB DDO XPOT ACSS1 AIFM2 SLC25A39 ABHD6 LOC729506 PELP1 CDC50A
OCA2 MAPK1IP1L ACYP2 NRP1 SMG7 CBX7 CARS2 GATAD1 NBN SPOPL ETHE1 PDIA6 RAD54L TUBA1B CGNL1 TMEM74B CEP70 ATP5PB SNORD77 BID PLEKHA7 MLX PSMG2 MED31 SLC36A4
SERBP1 SNRPB E2F2 FBXO15 XPO6 UHRF1 GET4 PGM1 PPP1CC FGD6 NFXL1 ATP10D NEIL1 CASP8 ELOVL5 MAN1A1 LAGE3 FGGY CEP41 TXNDC15 FOXO1 C2orf76 ZNF274 ZNF767P ST3GAL6

Gene set: MAX_HepG2_hg19_2
